Transcription factor: ZBTB40 (zinc finger and BTB domain containing 40)
Species: Homo sapiens
Database: ChEA3 tissue library, other lower GI
Content: genes co-expressed with the factor in samples of this tissue

Co-expressed genes (300):
ADAR, BLTP2, KDM3B, DOCK1, MTOR, ECPAS, YEATS2, RAF1, CNOT1, PRPF8, NSD1, ANKFY1, NUP98, COPA, UBE3C, NR2C2, PPP4R1, ASXL1, ADNP, HSPA8, EXT2, KIF13A, SEC31A, TRIO, HUWE1,
SETD2, XPO7, TSC1, EP300, TRRAP, CHD8, KDM1A, MAPK1, AREL1, STAT2, ARHGEF11, KIDINS220, ACACA, POGK, ARHGEF7, SIN3A, ELP1, SF3B3, CLASP1, YLPM1, SCAF8, WASH5P, HECTD4, EPG5, TP53BP2,
USP24, GPBP1L1, JAK1, HTT, TCF20, SP1, COPB2, CASC3, TRANK1, MTMR3, ANKRD17, GIT2, ZNF318, TRAPPC10, CTNND1, ICE1, SPG11, CKAP5, UNC13B, PARP4, AGO1, DHX9, RBM33, SNX19, DDX42,
TRIP12, CDC42BPA, CTNNB1, TP53BP1, UBR4, DIP2B, WDR11, DNAJC13, CRKL, GCN1, FAM168A, ANAPC1, STARD9, PDE8A, ADGRA3, NUP205, DYNC1H1, SEC24C, ARHGAP21, KHNYN, CLTC, ATG2B, MTMR4, SEC24D, PRKDC,
ZBTB5, AHNAK, TMEM248, AMBRA1, MAP3K4, DDB1, HERC1, DIDO1, ZNF740, INO80, IGF2R, PTPRM, ZNF532, EIF4B, RIPK1, IST1, SNX1, PRR14L, ASH1L, GTF2I, EIF4EBP2, CUL4A, CTDSP2, RAPGEF2, CAMSAP1,
MYCBP2, QRICH1, ZNF592, TTC28, EIF4G3, NOTCH2, ZFYVE26, PRDM4, RCOR1, DCAF12, NSD2, ARID1B, FBXO7, TASOR2, USP34, UBR5, SETD5, OR13E1P, AMER1, CELF1, KDM5B, ALS2, EIF4G2, SPTAN1, KDM3A,
UBE4B, HIF1AN, FOCAD, EXOC2, FOXJ3, HERC2, NF1, TRIM44, RYK, SETX, RAB11FIP1P1, DCAF8, DST, RBM5, MARF1, PLCG1, ZFYVE9, GPRASP1, BLTP1, ADD1, SMARCD1, TMEM131, NUP160, CMTR1, NONO,
IARS1, TRAPPC11, SMARCA2, OSBP, KCTD20, RIC1, VPS26C, TANC1, HNRNPC, MLLT10, FAM186B, MCMBP, SNRNP200, ZNF609, PDE4DIP, PBX1, RGP1, GPR107, IPO9, TBC1D5, RABGAP1, DCAF1, MCM3AP, XRCC5, ZMYM4,
LRPPRC, LHFPL2, BIRC6, TENT4A, RTL6, COL5A2, INPP4A, CDK13, HIPK1, KDM2A, LARP1, DYRK1A, ENTPD4, MED14, TSC22D1, NOP9, CCDC93, DHX8, BIVM-ERCC5, MYO1E, DDX47, NNT, SAP30L, KMT2A, SENP3,
RABEP1, TAB2, TRPC4AP, FSTL1, POLR1A, KMT2D, EFCAB14, FKBP15, BICRAL, LDB1, ATMIN, NEK9, SMCR8, DLST, FBXO38, ARHGAP35, MRTFB, ARID2, CUL1, MAML1, MDN1, NBR1, PIP5K1A, FYCO1, ARHGEF12,
MACF1, LRBA, NFX1, USP22, GTF2IP4, DLC1, NUP133, WDFY3, ACIN1, HDLBP, PPP2R5C, CDH11, IPO5, ARFGEF2, INTS3, SEC24B, GOLGA5, HERC2P2, REPS1, PAN2, RBM12, MCFD2, SOCS7, HEATR5B, MAP2K4,
ZCCHC14, ARID1A, CBL, CDS2, MIA3, SETDB1, STARD7, TNKS, EEF1A1, NBAS, MAPK14, AMFR, RHOBTB1, SYNE1, UBR2, PARP6, PIK3R4, KDM5C, ZNF462, USP32, ARCN1, KANSL2, PI4KA, ARNT, PCNX1
